Organism: Rattus norvegicus
Source: Gene Ontology annotations
Aspect: biological process
Evidence codes: IBA biological aspect of ancestor; IEA electronic annotation; ISO sequence orthology; ISS sequence or structural similarity

Genes annotated directly (13):
- Rad51 (RAD51 recombinase): acts upstream of or within, ISO | involved in, ISO
- Khdc3 (KH domain containing 3, subcortical maternal complex member): involved in, ISS; ISO
- Fam111al1 (FAM111 trypsin like peptidase A like 1): involved in, IBA
- Atrx (ATRX, chromatin remodeler): involved in, ISS; ISO
- Mms22l (MMS22-like, DNA repair protein): involved in, IEA; IBA; ISO
- LOC120094818 (TIMELESS-interacting protein-like): involved in, IEA
- Eme2 (essential meiotic structure-specific endonuclease subunit 2): involved in, IBA; IEA; ISO
- Brca2 (BRCA2, DNA repair associated): acts upstream of or within, ISO
- Tipin (timeless interacting protein): involved in, IEA
- Smarcal1 (SNF2 related chromatin remodeling annealing helicase 1): involved in, ISS; IBA; IEA; ISO
- Recql (RecQ like helicase): involved in, ISS; ISO
- Tipinl1 (TIMELESS interacting protein like 1): involved in, IEA
- Tonsl (tonsoku-like, DNA repair protein): involved in, ISS; IBA; IEA; ISO

Genes annotated directly: involved in, ISO (17):
- Asf1a (anti-silencing function 1A histone chaperone)
- Atr (ATR checkpoint kinase)
- Cdk9 (cyclin-dependent kinase 9)
- Cenpx (centromere protein X)
- Ddx11 (DEAD/H-box helicase 11)
- Etaa1 (ETAA1 activator of ATR kinase)
- Exd2 (exonuclease 3'-5' domain containing 2)
- Gen1 (GEN1 structure-specific endonuclease)
- LOC134486336 (ewing's tumor-associated antigen 1 homolog)
- Nucks1 (nuclear casein kinase and cyclin-dependent kinase substrate 1)
- Ooep (oocyte expressed protein)
- Primpol (primase and DNA directed polymerase)
- Rfwd3 (ring finger and WD repeat domain 3)
- Setmar (SET and mariner transposase domain methyltransferase)
- Timeless (timeless circadian regulator)
- Wrn (WRN RecQ like helicase)
- Zranb3 (zinc finger RANBP2-type containing 3)

Genes annotated directly: involved in, IEA; ISO (10):
- Blm (BLM RecQ like helicase)
- Donson
- Fancm (FA complementation group M)
- Fbh1 (F-box DNA helicase 1)
- Mus81 (MUS81 structure-specific endonuclease subunit)
- Pcna (proliferating cell nuclear antigen)
- Polq (DNA polymerase theta)
- Rad51c (RAD51 paralog C)
- Rtel1 (regulator of telomere elongation helicase 1)
- Xrcc3 (X-ray repair cross complementing 3)

Genes annotated directly: involved in, IBA; ISO (4):
Bod1l1 Eme1 Fam111a Traip

Shown not to apply (1):
- Eme1 : involved in, ISO

Further genes annotated to more specific terms (11):
Nbn Samhd1 Dna2 Exo1 Rbbp8 Carm1 Hltf Rad50 Slc25a16 Mre11 Parp1

GO term: replication fork processing
The process in which a DNA replication fork that has stalled is restored to a functional state and replication is restarted. The stalling may be due to DNA damage, DNA secondary structure, bound proteins, dNTP shortage, or other causes.
Identifier: GO:0031297
Synonyms: collapsed replication fork processing; recovery from replication fork arrest; recovery from replication fork stalling
Parent terms: is a DNA-templated DNA replication maintenance of fidelity
Child terms with annotated genes: replication fork reversal (6); DNA strand resection involved in replication fork processing (6); mitotic recombination-dependent replication fork processing (2)
